MP:0001752 abnormal hypothalamus secretion
Mus musculus, Enrichr library MGI Mammalian Phenotype 2017

Set type: genes associated with a phenotype

Genes (10):
Cacna1b, Cpe, Stx1a, Fgf21, Magel2, Alk, Ebf2, Nos1, Hmx2, Hmx3
